# snare complex assembly

Organism: Homo sapiens
Source: Harmonizome dataset GO Biological Process Annotations 2015
Set type: biological process

The aggregation, arrangement and bonding together of a set of components to form a SNARE complex, a protein complex involved in membrane fusion; a stable ternary complex consisting of a four-helix bundle, usually formed from one R-SNARE and three Q-SNAREs with an ionic layer sandwiched between hydrophobic layers. (Gene Ontology, GO_0035493)

Genes (7):
- VAMP1 (vesicle associated membrane protein 1)
- VAMP3 (vesicle associated membrane protein 3)
- VAMP4 (vesicle associated membrane protein 4)
- STX4 (syntaxin 4)
- UVRAG (UV radiation resistance associated)
- VAMP7 (vesicle associated membrane protein 7)
- VAMP8 (vesicle associated membrane protein 8)

Link: http://amigo.geneontology.org/amigo/term/GO:0035493
